18403781-Table2
Homo sapiens, Harmonizome dataset GeneSigDB Published Gene Signatures

Study: PMID:18403781
Link: http://genesigdb.org/genesigdb/signaturedetail.jsp?signatureId=18403781-Table2
Set type: PubMedID
Association: gene-PubMedID associations by PubMedID of publication reporting gene signature
Measurement: association by data aggregation

Genes (33):
- SNAI1 (snail family transcriptional repressor 1)
- CCL11 (C-C motif chemokine ligand 11)
- CCL1 (C-C motif chemokine ligand 1)
- AREG (amphiregulin)
- IGF1 (insulin like growth factor 1)
- CCL19 (C-C motif chemokine ligand 19)
- CCL4 (C-C motif chemokine ligand 4)
- CCL22 (C-C motif chemokine ligand 22)
- ARG1 (arginase 1)
- FOSL1 (FOS like 1, AP-1 transcription factor subunit)
- CCL2 (C-C motif chemokine ligand 2)
- CCL7 (C-C motif chemokine ligand 7)
- PVR (PVR cell adhesion molecule)
- TNFRSF18 (TNF receptor superfamily member 18)
- ARG2 (arginase 2)
- CXCL2 (C-X-C motif chemokine ligand 2)
- IL6 (interleukin 6)
- MFAP5 (microfibril associated protein 5)
- CXCL12 (C-X-C motif chemokine ligand 12)
- TIMP1 (TIMP metallopeptidase inhibitor 1)
- SPP1 (secreted phosphoprotein 1)
- CXCL10 (C-X-C motif chemokine ligand 10)
- TGFB1 (transforming growth factor beta 1)
- TNFSF18 (TNF superfamily member 18)
- CCL8 (C-C motif chemokine ligand 8)
- HAS1 (hyaluronan synthase 1)
- RETNLB (resistin like beta)
- CCL3 (C-C motif chemokine ligand 3)
- CCR5 (C-C motif chemokine receptor 5)
- IL11 (interleukin 11)
- HAS2 (hyaluronan synthase 2)
- LOX (lysyl oxidase)
- IL13 (interleukin 13)
